Organism: Drosophila melanogaster
Source: Alliance of Genome Resources disease annotations
Evidence codes: IEA electronic annotation

Associated genes (1):
- Oseg6 (Outer segment 6): implicated via orthology, IEA based on WDR19 (Hsa)

Disease: cranioectodermal dysplasia 4
A cranioectodermal dysplasia that has material basis in compound heterozygous mutation in the WDR19 gene on chromosome 4p14.
Identifier: DOID:0080806
Synonyms: CED4
Parent terms: is a cranioectodermal dysplasia
